Organism: Xenopus tropicalis
Source: Gene Ontology annotations
Aspect: molecular function
Evidence codes: IBA biological aspect of ancestor; IEA electronic annotation; ISS sequence or structural similarity

Genes annotated directly (4):
- dhx30 (DEAH-box helicase 30): enables, IBA
- dhx36 (DEAH-box helicase 36): enables, IBA
- fmr1 (fragile X messenger ribonucleoprotein 1): enables, ISS
- mcrs1 (microspherule protein 1): enables, IEA

GO term: G-quadruplex RNA binding
Binding to a G-quadruplex RNA structure, in which groups of four guanines adopt a flat, cyclic hydrogen-bonding arrangement known as a guanine tetrad.
Identifier: GO:0002151
Synonyms: G quadruplex binding; G quartet RNA binding
Parent terms: is a RNA binding
